# HEXIM1

Organism: Homo sapiens
Source: miEAA, miRTarBase mature

microRNAs (22):
hsa-miR-1252-3p, hsa-miR-17-3p, hsa-miR-17-5p, hsa-miR-203a-3p, hsa-miR-20a-5p, hsa-miR-222-3p, hsa-miR-223-3p, hsa-miR-2467-5p, hsa-miR-3188, hsa-miR-324-3p, hsa-miR-3975, hsa-miR-4697-3p, hsa-miR-485-5p, hsa-miR-495-3p, hsa-miR-503-5p, hsa-miR-5093, hsa-miR-548av-3p, hsa-miR-5688, hsa-miR-6884-5p, hsa-miR-7-1-3p, hsa-miR-7-2-3p, hsa-miR-8065
